# nucleolar large rRNA transcription by RNA polymerase I (GO:0042790)

Organism: Mus musculus
Source: miEAA, GO Annotations indirect mature

microRNAs (8):
- mmu-miR-1195
- mmu-miR-1896
- mmu-miR-24-3p
- mmu-miR-3064-5p
- mmu-miR-3085-3p
- mmu-miR-3089-5p
- mmu-miR-350-3p
- mmu-miR-452-3p
